Organism: Homo sapiens
Source: Harmonizome dataset HMDB Metabolites of Enzymes
Set type: metabolite
Association: protein-metabolite associations by manual literature curation
Measurement: association by literature curation

Genes (34):
P4HB, APOC3, DGAT1, MOGAT1, LIPG, PLB1, PNPLA3, CES1, MTTP, LIPA, APOB, PNLIP, PNPLA4, LIPF, PNLIPRP1, CETP, CPT2, LPL, CPT1B, LIPC, CPT1A, APOA5, SLC27A1, DGAT2, APOA4,
MOGAT3, MGLL, APOA1, CEL, PNLIPRP2, MOGAT2, CD36, APOE, LIPE

Set: TG(24:0/20:3n6/20:5(5Z,8Z,11Z,14Z,17Z))
Link: http://www.hmdb.ca/metabolites/HMDB47457
